Disease: cochlear disease
Species: Xenopus tropicalis
Database: Alliance of Genome Resources disease annotations
Description: Pathological processes of the snail-like structure (COCHLEA) of the inner ear (LABYRINTH) which can involve its nervous tissue, blood vessels, or fluid (ENDOLYMPH).
Identifier: DOID:5463
Synonyms: cochlear diseases
Parent terms: is a inner ear disease
Evidence codes: IEA electronic annotation

Associated genes (7):
- il1b (interleukin 1 beta): marker via orthology, IEA based on Il1b (Rno)
- il6 (interleukin 6): marker via orthology, IEA based on Il6 (Rno)
- LOC105946938 (interleukin-1 beta-like): marker via orthology, IEA based on Il1b (Rno)
- slc17a8 (solute carrier family 17 (vesicular glutamate transporter), member 8): marker via orthology, IEA based on Slc17a8 (Rno)
- slc26a4 (solute carrier family 26 member 4 gene 1): implicated via orthology, IEA based on SLC26A4 (Hsa)
- slc26a4l (solute carrier family 26 member 4 like): implicated via orthology, IEA based on SLC26A4 (Hsa)
- tnf (tumor necrosis factor): marker via orthology, IEA based on Tnf (Rno)
